PMC7263639-pgen.1008796.s012.xlsx-S4C Table All up-S4C Table All Up
Homo sapiens, Enrichr library Rummagene signatures

Study: PMC7263639
Set type: gene sets mined from supplementary tables of open-access papers
Resource: https://rummagene.com/

Labelled up (172):
ABCB6, ACKR2, AGT, APEX1, APP, AR, BAK1, CASR, CD38, CD40LG, CEBPA, CEBPB, CGAS, CHUK, CLEC1B, CREB3L3, CREBBP, CSF1, CSF2, CTNNB1, CTSG, CXCL12, CYB5R4, DNASE2, DOCK8,
EGR1, EIF2AK2, ELAVL1, EP300, EPAS1, ERBB2, ERBB3, ERG, ETS1, FEV, FOXL2, FZD9, GATA1, GDF2, GLI1, GMNN, HGF, HIF1A, HTT, IFIH1, IFNA1, IFNA10, IFNA13, IFNA14, IFNA16,
IFNA17, IFNA2, IFNA21, IFNA4, IFNA5, IFNA6, IFNA7, IFNA8, IFNAR1, IFNAR2, IFNB1, IFNE, IFNG, IFNL1, IFNL2, IFNL3, IGF1, IKBKB, IKBKG, IL1B, IL1RN, IL21, IL5, IL6, INSIG1,
IRF1, IRF3, IRF5, IRF7, JAK1, JAK2, JUN, KITLG, KLF4, LEP, LLGL2, MAP2K1, MAPK14, MAVS, MECOM, MNDA, MST1, MST1L, MYD88, MYOD1, NCOA2, NFATC2, NFKBIA, NFYA, NGLY1,
NKX2-3, NOS2, NR1H3, NR1I3, NRAS, NRG1, NSD2, NSUN6, OSM, PA2G4, PARP1, PARP9, PGR, PIK3CG, PIK3R1, PML, PNPT1, POMC, PPARG, PRKCA, PRL, PTCH1, PTGER4, PYHIN1, RELA,
RIGI, ROR1, RORA, SAMSN1, SASH1, SAV1, SIRT1, SMAD1, SMAD3, SMARCA4, SMARCB1, SOCS1, SOCS3, SOX1, SOX3, SOX4, SOX9, SP1, SPARC, SPI1, STAT1, STAT2, STAT4, STAT5B, STING1,
STK3, TAB1, TCF3, TCL1A, TGFB1, TGM2, TICAM1, TLR3, TLR4, TLR7, TLR9, TNF, TNFSF11, TNK1, TP53, TREM1, TREX1, TRIM24, TWIST1, VDR, VEGFA, WNT1
